# exon-exon junction complex disassembly

Organism: Dictyostelium discoideum
Source: Gene Ontology annotations
Aspect: biological process
Evidence codes: IBA biological aspect of ancestor; IEA electronic annotation

The disaggregation of an exon-exon junction complex into its constituent components.

Genes annotated directly (1):
- DDB_G0283313 (RmlC-like cupin family protein): involved in, IEA; IBA

Identifier: GO:1903259
Synonyms: EJC disassembly
Parent terms: is a protein-containing complex disassembly
